hexokinase activity
Aspergillus nidulans FGSC A4, Gene Ontology annotations

Catalysis of the reaction: ATP + D-hexose = ADP + D-hexose 6-phosphate.

Identifier: GO:0004396
Parent terms: is a phosphotransferase activity, alcohol group as acceptor; is a carbohydrate kinase activity
Child terms with annotated genes: glucokinase activity (4); fructokinase activity (4); mannokinase activity (4)
Aspect: molecular function
Evidence codes: IEA electronic annotation; IMP mutant phenotype; ISS sequence or structural similarity

Genes annotated directly (2):
- ANIA_02638 (hexokinase hxkB): enables, IEA
- hxkA: enables, IEA; ISS

Shown not to apply (2):
ANIA_04255 ANIA_02180

Further genes annotated to more specific terms (2):
ANIA_04255 ANIA_02180
